Gene set: PMC2080626-pone.0001226.s001.xls-higher In EGFR Mut Cell lines-Unnamed 4 EGFR
Species: Homo sapiens
Database: Enrichr library Rummagene kinases
Study: PMC2080626
Set type: gene sets mined from supplementary tables of open-access papers
Resource: https://rummagene.com/

Genes (150):
ACVR1 ADGRF5 AGPAT4 ALDH1A3 ALDH2 ANKRD1 ANKRD29 APOL6 AREG ARHGAP18 ARHGDIB ARMCX5-GPRASP2 ARNT2 ARRB1 ARSJ ATG4A BCL10 C1GALT1 CAB39 CCBE1 CD109 CD274 CD44 CD59 CDC42EP3
CEACAM1 CEACAM5 CEACAM6 CEACAM7 CLDN12 CORO2A CPD CRABP2 CRISPLD2 CTBS CTSO CX3CL1 DHRS2 DKK1 DTX3L DUSP10 DUSP6 EHF EREG EVI2A F3 FAM107B FBXO32 GALM GALNT5
GCNT3 GNA12 GPNMB GPRASP2 GRB10 GRINA GSDMD HAS3 HLA-DMB IFI30 IFIH1 IFIT2 IFIT3 IFNGR1 IL13RA1 IL4R IL7R INSIG2 IRF9 IRS1 ITGA2 ITGAV JCAD KCNS3 KCTD14
KLHL24 KLHL5 LAMP2 LHFPL2 LRRN1 LY96 MALL MED10 MET MGLL MITF MMP7 MYLK MYO10 NAMPT NAT1 NAT2 NEXN NGEF NKD2 OCIAD2 PCDH7 PLPP3 PLS1 PMEPA1
PSG1 PSG3 PSG4 PSG6 PSG7 PSG8 PSG9 PTGER4 PTGS2 PTPN22 PTPRE PTPRR RASEF RBKS RPS6KA2 RSAD2 RSBN1 S100A14 S100A16 SACK1A SCNN1A SERPINB1 SFTA2 SGPP2 SH3RF3
SHISAL1 SLC12A7 SLC22A3 SOX4 SPOCD1 SQOR SRD5A1 ST6GAL1 ST8SIA4 STK39 STMN3 TAOK3 TENT5C TGFA THBD THBS1 THEM6 TMEM167B TNFRSF21 TRIB2 TTYH3 ULBP1 ULBP2 ULBP3 VSTM2L
